Disease: Hyperkalemia
Species: Homo sapiens
Database: DisGeNET, all sources
UMLS: C0020461
Class: Finding

Score 0.3 or more (2):
- CYP17A1 (cytochrome P450 family 17 subfamily A member 1)
- INS (insulin)

Score 0.1 to 0.3 (30):
- WNK4 (WNK lysine deficient protein kinase 4)
- CA12 (carbonic anhydrase 12)
- CACNA1S (calcium voltage-gated channel subunit alpha1 S)
- CLCN5 (Cl-/H+ antiporter 5)
- CYP11A1 (cytochrome P450 family 11 subfamily A member 1)
- CYP11B1 (cytochrome P450 family 11 subfamily B member 1)
- CYP11B2 (cytochrome P450 family 11 subfamily B member 2)
- GABRA3 (gamma-aminobutyric acid type A receptor subunit alpha3)
- HSD3B2 (hydroxy-delta-5-steroid dehydrogenase, 3 beta- and steroid delta-isomerase 2)
- MC2R (melanocortin 2 receptor)
- NR3C2 (nuclear receptor subfamily 3 group C member 2)
- RYR1 (ryanodine receptor 1)
- SCN4A (sodium voltage-gated channel alpha subunit 4)
- SCNN1A (sodium channel epithelial 1 subunit alpha)
- SCNN1B (sodium channel epithelial 1 subunit beta)
- SCNN1G (sodium channel epithelial 1 subunit gamma)
- SLC2A1 (solute carrier family 2 member 1)
- STAR (steroidogenic acute regulatory protein)
- CUL3 (cullin 3)
- ABCB6 (ATP binding cassette subfamily B member 6 (LAN blood group))
- SLC30A9 (solute carrier family 30 member 9)
- TXNRD2 (thioredoxin reductase 2)
- LPIN1 (lipin 1)
- NNT (nicotinamide nucleotide transhydrogenase)
- KLHL3 (kelch like family member 3)
- INVS (inversin)
- SAMD9 (sterile alpha motif domain containing 9)
- MRAP (melanocortin 2 receptor accessory protein)
- WNK1 (WNK lysine deficient protein kinase 1)
- KCNJ18 (potassium inwardly rectifying channel subfamily J member 18)
